cardiac neural crest cell development involved in outflow tract morphogenesis
Gallus gallus, Gene Ontology annotations

The process aimed at the progression of a cardiac neural crest cell over time, from initial commitment of the cell to its specific fate, to the fully functional differentiated cell that contributes to the shaping of the outflow tract.

Identifier: GO:0061309
Parent terms: is a cardiac neural crest cell development involved in heart development; part of outflow tract morphogenesis
Child terms with annotated genes: cardiac neural crest cell migration involved in outflow tract morphogenesis (1)
Aspect: biological process
Evidence codes: IEA electronic annotation

Genes annotated directly (2):
- HAND2 (heart and neural crest derivatives expressed 2): involved in, IEA
- JAG1 (jagged canonical Notch ligand 1): involved in, IEA

Further genes annotated to more specific terms (1):
- CDC42 (cell division cycle 42)
